GO term: 8-oxo-7,8-dihydroguanine DNA N-glycosylase activity
Species: Schizosaccharomyces pombe
Database: Gene Ontology annotations
Description: Catalysis of the removal of 8-oxo-7,8-dihydroguanine bases by cleaving the N-C1' glycosidic bond between the oxidized purine and the deoxyribose sugar.
Identifier: GO:0034039
Synonyms: 8-oxoG DNA N-glycosylase activity
Parent terms: is a oxidized purine nucleobase lesion DNA N-glycosylase activity
Aspect: molecular function
Evidence codes: IBA biological aspect of ancestor; IDA direct assay

Genes annotated directly (2):
- myh1 (DNA adenine glycosylase Myh1): enables, IDA PMID:11805113; IBA
- nth1 (DNA endonuclease III): enables, IDA PMID:17641464
